ZXDB (zinc finger X-linked duplicated B)
Homo sapiens, ChEA3 tissue library, heart

Content: genes co-expressed with the factor in samples of this tissue

Co-expressed genes (300):
RASSF8, TMPPE, FAM120C, DCUN1D3, FARP2, EXOC8, DPY19L1, PRDM10, SNTB2, ATF2, RNF111, TNKS, FHIP2A, CDK13, GALNT4, STYX, ZNF518B, RIMOC1, ETV3, BTBD7, ZNF35, SENP5, ITCH, LEMD3, VCPIP1,
PIK3R4, JMY, SLC30A1, SOAT1, LATS1, KLHL15, LIN54, ZBTB33, COG3, HEATR6, TASP1, FBXO34, BBS10, ZKSCAN4, ZNF623, PDZD8, ZFR, DHX8, AKAP11, UGGT1, RNF34, DESI2, SLC35D1, FBXO28, MED23,
DNAJC13, MID2, RNF38, RBSN, UBE4A, IPMK, ZSCAN22, SLC30A6, POLR3B, MED1, PIGN, TMEM184C, ZNF507, NUP58, WDR20, CRNKL1, AHCTF1, AGFG1, POFUT3, DNAJC16, RAB22A, LPIN2, ZFYVE9, WDR36, MANEA,
CCDC50, KLHL20, BLTP3B, PWWP2A, SKIC3, TMED8, NUP98, EXOC5, LMBR1, POLR2B, JMJD1C, TNPO1, ZBTB6, NUP153, GORAB, MSL2, SLC38A2, ZMYM5, EPC2, PEX12, ZSCAN25, SRBD1, SOCS4, INTS2, WAPL,
TAF2, TBC1D5, PPP4R3A, SERTAD2, RAP2A, ZDBF2, PURB, LAMC1, BAG5, KLHL11, DUSP11, AKAP10, WDR5B, SEPTIN10, EIF4G2, KLHL9, DDX20, STAG1, FOXJ3, ATF6, EIF2S1, CCDC6, WDR35, FNDC3B, MED17,
SRFBP1, CAMSAP2, GPATCH2, SEC22C, KANSL2, AGPS, ZNF654, ARMC8, SEC24B, ETAA1, SLC30A7, ATP11B, SLX4IP, IPO8, APPBP2, POLR3C, VIPAS39, ICE1, CAPN7, ARFGEF2, GOLPH3, PRMT3, SMAD5, TOPORS, HIPK1,
ANKRD50, MED20, REEP3, SNX18, NCBP1, CMTR2, SP1, RBM27, PRORP, KLHDC10, ZNF318, IFT88, GEMIN5, ZHX1, ZCCHC14, SUDS3, FOXN2, RBAK, USP32, ZBTB34, WASL, CHST15, ZMYM1, TRAPPC6B, NBN,
ZNF236, KBTBD2, LUZP1, PCGF6, PIK3CA, PALS1, CRKL, DDX59, WASHC4, MAN1A2, OTULIN, RAPGEF6, LAMA4, VIRMA, ABHD13, ZDHHC13, RPRD2, NR2C2, ARL13B, CUL4B, MAP3K2, RCOR1, POLR2M, SLC35F5, TFPI,
RP11-437B10.1, ZC3HAV1L, USP38, SLC71A1, ZKSCAN8, OSBPL8, MARCHF6, AP1AR, ACTR8, ZC3H12C, NUFIP2, CLTC, TENT2, AFG2B, FAM120B, BRAP, PEX13, LRRC40, MAML2, C2orf42, ZNF746, DCTN4, TEAD1, RNGTT, RRAGB,
RTL10, ZBTB49, ANKRD17, ARFGEF1, RAB33B, PRKCE, MEX3C, EFCAB14, ZBTB24, YTHDC2, POMK, CSTF1, MIA3, CHD8, ZCCHC4, APC, YIPF6, EXOC1, SMU1, KCTD3, LATS2, COX15, NOL9, ZNHIT6, DCAF1,
WDCP, SNIP1, MTMR2, SEPSECS, PRELID3B, KANSL1, ZNF644, ZNF823, CDK17, ACACA, ZBED8L, FRS2, ZNF473, MAPK8, PRRC1, ASXL2, MPHOSPH9, ORC5, CEP20, KIAA1143, ARHGAP21, REST, MAP2K4, ZNF451, PTPN14,
DIDO1, BPNT2, CANX, RANBP2, RASA2, AASDH, DNAJC3, POLR2D, STAM2, RP11-598P20.3, TMED7, RELCH, POLR1B, ZBTB41, CARNMT1, CTNND1, FAIM, ZNF180, PSMD5, WDR48, ZNF230, XPO7, IL6ST, ZNF697, ARMCX5
